# Rubidomycin hydrochloride

Organism: Homo sapiens
Source: DSigDB
Evidence: approved drug, PubChem bioassay activity

Targets (80):
- MITF (melanocyte inducing transcription factor)
- UHRF1 (ubiquitin like with PHD and ring finger domains 1)
- IDH1 (isocitrate dehydrogenase (NADP(+)) 1): Potency 0.0731 uM
- TNNI3 (troponin I3, cardiac type)
- RORA (RAR related orphan receptor A)
- BLM (BLM RecQ like helicase): Potency 24.1489 uM; Potency 28.1838 uM; Potency 36.3374 uM
- TLR3 (toll like receptor 3)
- KMT2A (lysine methyltransferase 2A): Potency 10.0 uM
- JAK2 (Janus kinase 2)
- RGS12 (regulator of G protein signaling 12)
- RBBP9 (RB binding protein 9, serine hydrolase)
- TNFRSF10B (TNF receptor superfamily member 10b)
- PRMT1 (protein arginine methyltransferase 1)
- GALR2 (galanin receptor 2)
- THRB (thyroid hormone receptor beta): Potency 5.0119 uM; Potency 35.4813 uM; Potency 44.6684 uM
- VDR (vitamin D receptor): Potency 8.9125 uM
- DRD1 (dopamine receptor D1)
- NR1H4 (nuclear receptor subfamily 1 group H member 4): Ratio Potency (uM) 0.64953 uM
- NR5A2 (nuclear receptor subfamily 5 group A member 2)
- IDE (insulin degrading enzyme)
- PAFAH1B3 (platelet activating factor acetylhydrolase 1b catalytic subunit 3)
- USP1 (ubiquitin specific peptidase 1): Potency 5.6234 uM
- FPR2 (formyl peptide receptor 2)
- HSP90AA1 (heat shock protein 90 alpha family class A member 1): IC50 0.1736 uM; IC50 29.2701 uM
- TP53 (tumor protein p53): Potency 0.3459 uM; Ratio Potency (uM) 0.51749 uM; Potency 2.5119 uM
- PAFAH1B2 (platelet activating factor acetylhydrolase 1b catalytic subunit 2)
- PPARD (peroxisome proliferator activated receptor delta)
- GNAI1 (G protein subunit alpha i1)
- GAPDH (glyceraldehyde-3-phosphate dehydrogenase)
- STAT1 (signal transducer and activator of transcription 1)
- S1PR4 (sphingosine-1-phosphate receptor 4)
- HSPA1A (heat shock protein family A (Hsp70) member 1A)
- IL1B (interleukin 1 beta)
- NR3C1 (nuclear receptor subfamily 3 group C member 1): Ratio Potency (uM) 0.261577 uM
- HTR1E (5-hydroxytryptamine receptor 1E)
- TNNT2 (troponin T2, cardiac type)
- STAT3 (signal transducer and activator of transcription 3)
- PTBP1 (polypyrimidine tract binding protein 1)
- MLLT3 (MLLT3 super elongation complex subunit)
- AHR (aryl hydrocarbon receptor): Potency 2.4485 uM
- SIAE (sialic acid acetylesterase)
- MMP14 (matrix metallopeptidase 14)
- NCOA3 (nuclear receptor coactivator 3)
- CYP19A1 (cytochrome P450 family 19 subfamily A member 1): Potency 0.615 uM
- PAX8 (paired box 8): AC50_uM 1.55 uM
- PPARG (peroxisome proliferator activated receptor gamma)
- WRN (WRN RecQ like helicase): Potency 3.3587 uM; Potency 24.1489 uM
- S100A4 (S100 calcium binding protein A4): AC50_uM 0.235 uM
- CFTR (CF transmembrane conductance regulator): AC50_uM 7.44 uM
- TNFSF10 (TNF superfamily member 10)
- ATAD5 (ATPase family AAA domain containing 5): Potency 0.1945 uM; ATAD5 Potency (uM) 0.379229 uM; Potency 3.2643 uM
- POLK (DNA polymerase kappa): Potency 5.6234 uM
- AR (androgen receptor): Potency 0.1227 uM; AR Potency (uM) 0.132506 uM; Ratio Potency (uM) 0.28353 uM; Potency 12.5893 uM
- CRHR2 (corticotropin releasing hormone receptor 2)
- INS (insulin)
- NCOA1 (nuclear receptor coactivator 1)
- MAPT (microtubule associated protein tau): Potency 3.9811 uM; Potency 25.1189 uM
- YWHAG (tyrosine 3-monooxygenase/tryptophan 5-monooxygenase activation protein gamma): IC50 0.78125 uM
- FEN1 (flap structure-specific endonuclease 1): Potency 33.8078 uM
- TRA (T cell receptor alpha locus)
- DRD3 (dopamine receptor D3)
- NR2F2 (nuclear receptor subfamily 2 group F member 2)
- NOD1 (nucleotide binding oligomerization domain containing 1)
- POLB (DNA polymerase beta): Potency 28.1838 uM
- MBD2 (methyl-CpG binding domain protein 2)
- ESR1 (estrogen receptor 1): Ratio Potency (uM) 0.723301 uM; Potency 1.9616 uM; Potency 2.5119 uM; Ratio Potency (uM) 2.77076 uM
- NR5A1 (nuclear receptor subfamily 5 group A member 1)
- ERG (ETS transcription factor ERG): Potency 0.7943 uM
- TNNC1 (troponin C1, slow skeletal and cardiac type)
- TSG101 (tumor susceptibility 101): Potency 16.3432 uM; Potency 20.5749 uM
- RORC (RAR related orphan receptor C): Potency 18.8336 uM
- CRHBP (corticotropin releasing hormone binding protein)
- MAPK1 (mitogen-activated protein kinase 1): Potency 25.1189 uM
- RXRA (retinoid X receptor alpha): Potency 5.6234 uM
- TDP1 (tyrosyl-DNA phosphodiesterase 1): Potency 0.0058 uM; Potency 0.0206 uM
- APP (amyloid beta precursor protein)
- POLI (DNA polymerase iota): Potency 16.8336 uM; Potency 35.4813 uM
- POLH (DNA polymerase eta): Potency 67.4555 uM
- BAZ2B (bromodomain adjacent to zinc finger domain 2B): Potency 35.4813 uM
- PAFAH2 (platelet activating factor acetylhydrolase 2)
